Organism: Homo sapiens
Source: Alliance of Genome Resources disease annotations
Evidence codes: IAGP association of genotype and phenotype

Associated genes (1):
- PAX6 (paired box 6): implicated, IAGP

Further genes annotated to more specific terms (3):
- CYP1B1 (cytochrome P450 family 1 subfamily B member 1)
- B3GLCT (beta 3-glucosyltransferase)
- CAPRIN2 (caprin family member 2)

Disease: anterior segment dysgenesis 5
An anterior segment dysgenesis that has material basis in heterozygous mutation in the PAX6 gene on chromosome 11p13.
Identifier: DOID:0080610
Synonyms: anterior segment dysgenesis 5, multiple subtypes; anterior segment dysgenesis 5, multiple types; anterior segment dysgenesis 5, Peters anomaly subtype; ASGD5
Parent terms: is a anterior segment dysgenesis
Child terms with annotated genes: Peters anomaly (4)
